# PMC7641822-12964 2020 669 MOESM10 ESM.xlsx-Unique In FibX-74 Elements Included Exclusively In MyoX-FibX DOWN

Organism: Homo sapiens
Source: Enrichr library Rummagene signatures
Set type: gene sets mined from supplementary tables of open-access papers
Resource: https://rummagene.com/

Labelled down (75):
- ACTN1 (actinin alpha 1)
- AEBP1 (AE binding protein 1)
- AFP (alpha fetoprotein)
- AGRN (agrin)
- AHSG (alpha 2-HS glycoprotein)
- ALB (albumin)
- ALCAM (activated leukocyte cell adhesion molecule)
- ANP32B (acidic nuclear phosphoprotein 32 family member B)
- ATP2B4 (ATPase plasma membrane Ca2+ transporting 4)
- BGN (biglycan)
- C3 (complement C3)
- CALD1 (caldesmon 1)
- CCN1 (cellular communication network factor 1)
- CEMIP (cell migration inducing hyaluronidase 1)
- COL12A1 (collagen type XII alpha 1 chain)
- COL1A1 (collagen type I alpha 1 chain)
- COL1A2 (collagen type I alpha 2 chain)
- COL3A1 (collagen type III alpha 1 chain)
- COL4A2 (collagen type IV alpha 2 chain)
- COL6A1 (collagen type VI alpha 1 chain)
- COL6A2 (collagen type VI alpha 2 chain)
- COL6A3 (collagen type VI alpha 3 chain)
- COMP (cartilage oligomeric matrix protein)
- CTSA (cathepsin A)
- DCN (decorin)
- DPYSL3 (dihydropyrimidinase like 3)
- EDIL3 (EGF like and discoidin domains 3)
- F10 (coagulation factor X)
- FLNA (filamin A)
- FN1 (fibronectin 1)
- GC (GC vitamin D binding protein)
- GNG12 (G protein subunit gamma 12)
- GPC1 (glypican 1)
- GREM1 (gremlin 1, DAN family BMP antagonist)
- HAPLN1 (hyaluronan and proteoglycan link protein 1)
- HBA1 (hemoglobin subunit alpha 1)
- HBA2 (hemoglobin subunit alpha 2)
- HSPG2 (heparan sulfate proteoglycan 2)
- IGFBP3 (insulin like growth factor binding protein 3)
- ITIH2 (inter-alpha-trypsin inhibitor heavy chain 2)
- ITIH3 (inter-alpha-trypsin inhibitor heavy chain 3)
- KRT10 (keratin 10)
- LAMA4 (laminin subunit alpha 4)
- LAMB1 (laminin subunit beta 1)
- LAMC1 (laminin subunit gamma 1)
- LGALS3BP (galectin 3 binding protein)
- LOXL2 (lysyl oxidase like 2)
- LTBP2 (latent transforming growth factor beta binding protein 2)
- LUM (lumican)
- MFAP4 (microfibril associated protein 4)
- MFGE8 (milk fat globule EGF and factor V/VIII domain containing)
- NID1 (nidogen 1)
- NQO1 (NAD(P)H quinone dehydrogenase 1)
- PHGDH (phosphoglycerate dehydrogenase)
- PLOD2 (procollagen-lysine,2-oxoglutarate 5-dioxygenase 2)
- POSTN (periostin)
- PRSS23 (serine protease 23)
- PSMA6 (proteasome 20S subunit alpha 6)
- PSMA7 (proteasome 20S subunit alpha 7)
- PXDN (peroxidasin)
- RECK (reversion inducing cysteine rich protein with kazal motifs)
- SERPINE2 (serpin family E member 2)
- SFRP4 (secreted frizzled related protein 4)
- SLC1A5 (solute carrier family 1 member 5)
- SYNE1 (spectrin repeat containing nuclear envelope protein 1)
- TAGLN (transgelin)
- TGFB1 (transforming growth factor beta 1)
- TGFBI (transforming growth factor beta induced)
- THBS1 (thrombospondin 1)
- THBS2 (thrombospondin 2)
- TIMP2 (TIMP metallopeptidase inhibitor 2)
- UGDH (UDP-glucose 6-dehydrogenase)
- VAT1 (vesicle amine transport 1)
- VCAN (versican)
- YWHAG (tyrosine 3-monooxygenase/tryptophan 5-monooxygenase activation protein gamma)

Study: PMC7641822
